ZBTB39 (zinc finger and BTB domain containing 39)
Homo sapiens, ChEA3 tissue library, endocrine glands

Content: genes co-expressed with the factor in samples of this tissue

Co-expressed genes (300):
ACTR8, OCRL, PRPF40A, G3BP2, FAM120A, PPP2R5E, ZBED4, TOPBP1, KTN1, APPL1, CAMSAP1, DSTYK, USP46, SUCO, TPR, BPNT2, NONO, G3BP1, USP12, EIF4G2, AGPS, BBS7, PLEKHA8, TMEM248, SLK,
MTMR1, FAM199X, POGK, ZNF41, ADAM9, NDFIP2, PAPOLA, KPNA3, SMIM13, MPZL1, GLRB, PIGN, GTF3C4, POLR2B, UBE3C, EXOC5, PABPC4L, LANCL1, FHIP2A, BICD2, POLA1, CTNNA1, EXD2, SF3A1, SMC3,
MAK16, CCSER2, XRCC6, GPD2, NCKAP1, SH3GLB1, TIGD2, ACO1, TLCD4, PACC1, TENM3, PPP4R1, SLC39A6, OXSR1, MTDH, VPS35, CNOT1, MTOR, ATP11B, TM9SF3, SMG5, NARS1, PRORP, RP11-187C18.3, TMEM87B,
UPF1, DHX9, WWC2, TNPO1, TIPRL, MAPKAP1, PPM1G, NIPA1, DYNC1H1, AP2B1, NOP9, ABCB10, MCMBP, MCM3, IARS2, SLC25A40, LRRC59, WAPL, ZFP91, ARMC1, RAD23B, DAG1, VAMP7, EIF4H, CUL2,
KIF5B, FAM168B, PSMD5, CPNE3, POLR1A, AIDA, PRRC2B, AC090094.1, CLOCK, PLAA, PDGFC, ZDHHC5, ARHGAP21, GLCE, EPRS1, PDCD6IP, KPNA1, ZNF510, ZNF689, ADIPOR2, KDM3B, ZNF398, CAMSAP2, CCNG1, USP1,
FZD6, ZNF48, CDC42BPA, CBX5, TRIM32, FOXJ2, NUP205, SEL1L, TSSK4, NSMAF, IPO11, JPT2, MTRR, TRIP12, ADAR, SNX12, UHMK1, PRRC1, GUCD1, ACTN4, PCGF5, ACTR5, NNT, RAF1, NAA30,
RBFOX2, GLO1, TMEM168, TATDN2, AAGAB, SMC1A, KPNB1, TRIM35, BAZ1B, YWHAZ, IPO4, CD2AP, EFR3A, SELENOI, ATXN1L, POLDIP3, VAPB, SLC71A2, MYH9, LSM14B, SURF4, MBTPS2, ZFP69B, PCDHB12, TRPV4,
NSUN2, PIK3CA, KLHDC10, IPO7, MYO1B, CANT1, ANKRD13B, SMAP1, TASOR2, EGLN1, ACTR2, SEC61A1, NPLOC4, PTBP3, RAD21, SF3A3, STT3B, COPA, SLAIN2, RP11-835E18.4, EIF3B, PAK2, PRDM10, SDHA, REXO4,
FIGNL1, OPN1SW, ECPAS, SMPD2, TOMM40L, ENOX2, RAB10, WDR45B, CHD1L, CDK19, ZNF792, RP11-80H5.5, ALG6, BCL2L13, HDGF, AFG3L2, EIF3A, ANO6, MSH2, DESI2, PRDM4, ZNRF2P1, IQGAP1, CEBPG, MANEA,
TRIM37, PRKDC, AZIN1, SLC9A6, ARPP19, SLC38A1, SETD7, SPIRE1, ZMPSTE24, TCF20, ROCK2, SPRTN, USP7, CDKN2C, ARHGAP35, EXOC1, KIAA0232, TMED10, ZXDA, SNX27, UBQLN4, ANKRD27, FAR1, ACSL4, ZNF17,
NOL6, SMCHD1, XRCC5, RFC1, FOXO3B, RAPGEF1, RCOR1, ITGAV, TRAF3, TIFA, ERVFRD-1, FLII, XRN2, SCARB2, MAGEE1, VARS1, ACTR3, ASCC3, NEMP2, PALS1, SUFU, MARS2, SGPL1, SRPK1, STK24,
PLEKHA8P1, CLTC, VPS13A, POLR2M, CEMIP2, CSTF2T, RNF6, ZDHHC23, ALDH18A1, SLC49A4, ZCCHC14, SH3KBP1, DDX42, TMEM170B, AP1G1, EXT2, DZIP1L, BMI1, ENO1, GPR180, NACC2, SCRN1, RP11-73M18.2, HCFC2, LAMC1
